menadiol geranylgeranyltransferase activity
Gallus gallus, Gene Ontology annotations

Catalysis of the reaction: menadiol + (2E,6E,10E)-geranylgeranyl diphosphate = menaquinol-4 + diphosphate.

Identifier: GO:0120566
Parent terms: is a prenyltransferase activity
Aspect: molecular function
Evidence codes: IEA electronic annotation; ISS sequence or structural similarity

Genes annotated directly (1):
- UBIAD1 (UbiA prenyltransferase domain containing 1): enables, ISS; IEA
